# 5'-(N(7)-methyl 5'-triphosphoguanosine)-[mRNA] diphosphatase activity

Organism: Gallus gallus
Source: Gene Ontology annotations
Aspect: molecular function
Evidence codes: IEA electronic annotation

Catalysis of the reaction: a 5'-end (N2,N2,N7-trimethyl 5'-triphosphoguanosine)-ribonucleoside in mRNA + H2O = a 5'-end diphospho-ribonucleoside in mRNA + 2 H+ + N7-methyl-GMP. Can also use (N7-methyl 5'-triphosphoguanosine)-ribonucleoside in mRNA as a substrate.

Genes annotated directly (1):
- DCPS (decapping enzyme, scavenger): enables, IEA

Identifier: GO:0140932
Synonyms: m(7)GpppN m(7)GMP phosphohydrolase activity; m(7)GpppX diphosphatase activity; m(7)GpppX pyrophosphatase activity
Parent terms: is a pyrophosphatase activity
